Organism: Mus musculus
Source: miEAA, GO Annotations indirect mature

microRNAs (233):
mmu-miR-146b-5p, mmu-miR-1970, mmu-miR-3085-3p, mmu-miR-7a-2-3p, mmu-miR-1843a-3p, mmu-miR-212-5p, mmu-miR-466o-3p, mmu-miR-883b-3p, mmu-miR-339-5p, mmu-miR-1930-5p, mmu-miR-3094-5p, mmu-miR-384-3p, mmu-miR-466m-3p, mmu-miR-7a-1-3p, mmu-miR-26a-5p, mmu-miR-706, mmu-miR-1906, mmu-miR-3475-3p, mmu-miR-741-3p, mmu-miR-1941-3p, mmu-miR-130a-3p, mmu-miR-466i-5p, mmu-miR-125b-5p, mmu-miR-297a-5p, mmu-miR-465b-3p,
mmu-miR-758-3p, mmu-miR-450b-5p, mmu-miR-1904, mmu-miR-3089-5p, mmu-miR-466c-3p, mmu-miR-6380, mmu-miR-1932, mmu-miR-214-3p, mmu-miR-599, mmu-miR-669e-5p, mmu-miR-143-3p, mmu-miR-338-5p, mmu-miR-369-3p, mmu-miR-145a-5p, mmu-miR-429-3p, mmu-miR-467g, mmu-miR-466d-3p, mmu-miR-539-3p, mmu-miR-124-3p, mmu-miR-335-3p, mmu-miR-3058-5p, mmu-miR-743b-3p, mmu-miR-17-5p, mmu-miR-223-3p, mmu-miR-343,
mmu-miR-742-3p, mmu-miR-342-5p, mmu-miR-466l-3p, mmu-miR-489-3p, mmu-miR-684, mmu-miR-466q, mmu-miR-301b-3p, mmu-miR-342-3p, mmu-miR-331-3p, mmu-miR-181d-5p, mmu-miR-344-3p, mmu-miR-19b-3p, mmu-miR-129b-5p, mmu-miR-338-3p, mmu-miR-5135, mmu-miR-29c-3p, mmu-miR-876-5p, mmu-miR-362-5p, mmu-miR-1955-3p, mmu-miR-129-2-3p, mmu-miR-30e-5p, mmu-miR-92a-2-5p, mmu-miR-344f-5p, mmu-miR-329-3p, mmu-miR-466a-5p,
mmu-miR-686, mmu-miR-130b-3p, mmu-miR-181a-5p, mmu-miR-434-3p, mmu-miR-301a-3p, mmu-miR-761, mmu-miR-592-5p, mmu-miR-103-3p, mmu-miR-146a-3p, mmu-miR-466n-3p, mmu-miR-3059-5p, mmu-miR-3102-3p, mmu-miR-142a-5p, mmu-miR-3087-3p, mmu-miR-712-5p, mmu-miR-669f-3p, mmu-miR-203-3p, mmu-miR-297b-3p, mmu-miR-3074-2-3p, mmu-miR-1905, mmu-let-7b-5p, mmu-miR-324-3p, mmu-miR-3473c, mmu-miR-377-3p, mmu-miR-3962,
mmu-miR-466e-5p, mmu-miR-759, mmu-miR-122-5p, mmu-miR-450a-5p, mmu-miR-410-3p, mmu-miR-6951-3p, mmu-miR-717, mmu-miR-3090-3p, mmu-miR-669i, mmu-miR-129-1-3p, mmu-miR-3572-3p, mmu-miR-344c-3p, mmu-miR-1198-5p, mmu-miR-330-5p, mmu-miR-133a-3p, mmu-miR-466f-3p, mmu-miR-207, mmu-miR-3097-3p, mmu-miR-3064-5p, mmu-miR-467f, mmu-miR-200b-3p, mmu-miR-1199-5p, mmu-miR-344d-3p, mmu-miR-3470a, mmu-miR-181c-5p,
mmu-miR-10a-5p, mmu-miR-541-5p, mmu-miR-1b-5p, mmu-miR-743a-3p, mmu-miR-204-5p, mmu-miR-669n, mmu-miR-381-3p, mmu-miR-3066-5p, mmu-miR-7a-5p, mmu-miR-205-5p, mmu-miR-466i-3p, mmu-miR-465c-3p, mmu-miR-10b-5p, mmu-miR-3473d, mmu-miR-721, mmu-miR-1a-3p, mmu-miR-34a-3p, mmu-miR-466k, mmu-miR-34c-5p, mmu-miR-669g, mmu-miR-3474, mmu-miR-7b-5p, mmu-miR-344e-3p, mmu-miR-466n-5p, mmu-miR-466p-3p,
mmu-miR-709, mmu-miR-692, mmu-miR-3075-5p, mmu-miR-1958, mmu-miR-146a-5p, mmu-miR-30a-5p, mmu-miR-466e-3p, mmu-miR-34a-5p, mmu-miR-674-5p, mmu-miR-669c-3p, mmu-miR-509-5p, mmu-miR-139-5p, mmu-miR-363-5p, mmu-miR-149-5p, mmu-miR-129-5p, mmu-miR-672-3p, mmu-miR-673-3p, mmu-miR-690, mmu-miR-1952, mmu-miR-1195, mmu-miR-1912-3p, mmu-miR-136-5p, mmu-miR-677-5p, mmu-miR-298-5p, mmu-miR-3098-3p,
mmu-miR-466a-3p, mmu-miR-451a, mmu-miR-340-5p, mmu-miR-665-3p, mmu-miR-15a-5p, mmu-miR-495-3p, mmu-miR-292a-5p, mmu-miR-290a-5p, mmu-miR-883a-3p, mmu-miR-804, mmu-miR-466l-5p, mmu-miR-29a-3p, mmu-miR-511-3p, mmu-miR-669h-3p, mmu-miR-181b-5p, mmu-miR-126a-5p, mmu-miR-3108-5p, mmu-miR-3082-5p, mmu-miR-448-3p, mmu-miR-465a-3p, mmu-miR-3971, mmu-miR-201-5p, mmu-miR-590-3p, mmu-miR-1896, mmu-miR-1192,
mmu-miR-380-5p, mmu-miR-7116-3p, mmu-miR-1187, mmu-miR-669k-3p, mmu-miR-374b-5p, mmu-miR-380-3p, mmu-miR-544-3p, mmu-miR-24-3p, mmu-miR-466p-5p, mmu-miR-211-5p, mmu-miR-1188-5p, mmu-miR-466g, mmu-miR-466d-5p, mmu-miR-107-3p, mmu-miR-694, mmu-miR-3076-3p, mmu-miR-29b-3p, mmu-miR-669j, mmu-miR-431-5p, mmu-miR-5098, mmu-miR-425-5p, mmu-miR-3074-1-3p, mmu-miR-34b-5p, mmu-miR-200c-3p, mmu-miR-190a-5p,
mmu-miR-3065-5p, mmu-miR-33-5p, mmu-miR-511-5p, mmu-miR-466b-3p, mmu-miR-216c-5p, mmu-miR-362-3p, mmu-miR-9-5p, mmu-miR-183-5p

microRNA set: Golgi membrane (GO:0000139)
